# TG(22:4(7Z,10Z,13Z,16Z)/18:2(9Z,12Z)/18:4(6Z,9Z,12Z,15Z))

Organism: Homo sapiens
Source: Harmonizome dataset HMDB Metabolites of Enzymes
Set type: metabolite
Association: protein-metabolite associations by manual literature curation
Measurement: association by literature curation

Genes (34):
- LIPF (lipase F, gastric type)
- PNPLA3 (patatin like domain 3, 1-acylglycerol-3-phosphate O-acyltransferase)
- LIPC (lipase C, hepatic type)
- PNLIP (pancreatic lipase)
- CPT1B (carnitine palmitoyltransferase 1B)
- CPT2 (carnitine palmitoyltransferase 2)
- APOE (apolipoprotein E)
- DGAT1 (diacylglycerol O-acyltransferase 1)
- CES1 (carboxylesterase 1)
- CD36 (CD36 molecule (CD36 blood group))
- APOA5 (apolipoprotein A5)
- MOGAT3 (monoacylglycerol O-acyltransferase 3)
- PNLIPRP1 (pancreatic lipase related protein 1)
- CETP (cholesteryl ester transfer protein)
- LIPE (lipase E, hormone sensitive type)
- PNPLA4 (patatin like domain 4, phospholipase and triacylglycerol lipase)
- MTTP (microsomal triglyceride transfer protein)
- MOGAT2 (monoacylglycerol O-acyltransferase 2)
- MGLL (monoglyceride lipase)
- APOC3 (apolipoprotein C3)
- MOGAT1 (monoacylglycerol O-acyltransferase 1)
- APOA1 (apolipoprotein A1)
- SLC27A1 (solute carrier family 27 member 1)
- LIPG (lipase G, endothelial type)
- LIPA (lipase A, lysosomal acid type)
- P4HB (prolyl 4-hydroxylase subunit beta)
- PLB1 (phospholipase B1)
- APOB (apolipoprotein B)
- PNLIPRP2 (pancreatic lipase related protein 2 (gene/pseudogene))
- CPT1A (carnitine palmitoyltransferase 1A)
- CEL (carboxyl ester lipase)
- DGAT2 (diacylglycerol O-acyltransferase 2)
- LPL (lipoprotein lipase)
- APOA4 (apolipoprotein A4)

Link: http://www.hmdb.ca/metabolites/HMDB54778
